# increased speed of aging

Organism: Drosophila melanogaster
Source: FlyBase phenotype annotations (phenotypic class, or the anatomical structure affected)
Aspect: phenotypic class

A phenotype in which the aging process is accelerated compared to wild-type.

Genes whose perturbation gives this phenotype (6):
- Sh (Shaker): Sh<5> PMID:8582611
- sni (sniffer): sni<1> PMID:15120069
- Hk (Hyperkinetic): Hk<1> PMID:8582611
- mt:CoI (mitochondrial Cytochrome c oxidase subunit I): mt:CoI<R301S> PMID:18653897
- slo (slowpoke): slo<1> (adult stage) PMID:31438578
- bgm (bubblegum): bgm<1> (recessive) PMID:10373116

Identifier: FBcv:0000792
Parent terms: is a abnormal aging
